Pseudomonas PcrV protein type III (Pseudo pcrV)
Therapeutic Target Database, clinical trial target

Gene: Pseudo pcrV
Synonyms: Type III secretion protein PcrV; Pseudo Virulence-associated V antigen; Pseudo Low calcium response locus protein V; PcrV
Function: Essential for cytotoxicity. Found both within the bacterial cytoplasm and localized extracellularly.

Drugs by highest clinical status
Phase 2: KB001A; MEDI3902
